Compound: PD232998
Species: Homo sapiens
Database: Probes & Drugs

Targets (4):
- MAPT (microtubule associated protein tau): biochemical pActivity 6.15
- POLB (DNA polymerase beta): biochemical pActivity 4.3
- TGR: biochemical pActivity 4.7
- RORC (RAR related orphan receptor C): biochemical pActivity 4.7
